pancreatic cancer pathway
Rattus norvegicus, Rat Genome Database Pathway Ontology annotations

Pancreatic cancer, a malignant tumor of the pancreas, has both genetic and predisposing factors. Deregulated pathways, such as TGF-B, PI3K-Akt or RAF/MEK/ERK, have been implicated in the development of pancreatic cancer.

Identifier: PW:0000626
Synonyms: malignant neoplasm of pancreas pathway
Parent terms: is a digestive system cancer pathway; is a endocrine gland cancer pathway
Evidence codes: IEA electronic annotation; ISO sequence orthology

Genes annotated directly (28):
- Itga11 (integrin subunit alpha 11): ISO PMID:18772397
- Tcf7l2 (transcription factor 7 like 2): ISO PMID:18772397
- Tgfa (transforming growth factor alpha): IEA from KEGG; ISO PMID:19506583
- Tp53 (tumor protein p53): IEA from KEGG; ISO PMID:18772397
- Kras (KRAS proto-oncogene, GTPase): IEA from KEGG; ISO PMID:18772397; ISO PMID:19506583
- Smad4 (SMAD family member 4): IEA from KEGG; ISO PMID:18772397; ISO PMID:19506583
- Shh (sonic hedgehog signaling molecule): ISO PMID:19506583
- Itga9 (integrin subunit alpha 9): ISO PMID:18772397
- Itga4 (integrin subunit alpha 4): ISO PMID:18772397
- Pbrm1 (polybromo 1): ISO PMID:23355908
- Ilk (integrin-linked kinase): ISO PMID:18772397
- Egf (epidermal growth factor): IEA from KEGG; ISO PMID:19506583
- Lrp2 (LDL receptor related protein 2): ISO PMID:18772397
- Tgfbr2 (transforming growth factor, beta receptor 2): IEA from KEGG; ISO PMID:18772397; ISO PMID:19506583
- Arid1b (AT-rich interaction domain 1B): ISO PMID:23355908
- Actl6a (actin-like 6A): ISO PMID:23355908
- Egfr (epidermal growth factor receptor): IEA from KEGG; ISO PMID:19506583
- Met (MET proto-oncogene, receptor tyrosine kinase): ISO PMID:19506583
- Smad3 (SMAD family member 3): IEA from KEGG; ISO PMID:18772397
- Gli3 (GLI family zinc finger 3): ISO PMID:18772397
- Cdkn2a (cyclin-dependent kinase inhibitor 2A): IEA from KEGG; ISO PMID:18772397
- Smarca4 (SWI/SNF related BAF chromatin remodeling complex subunit ATPase 4): ISO PMID:23355908
- Pten (phosphatase and tensin homolog): ISO PMID:19506583
- Arid1a (AT-rich interaction domain 1A): ISO PMID:23355908
- Gli1 (GLI family zinc finger 1): ISO PMID:18772397; ISO PMID:21186299
- Boc (BOC cell adhesion associated, oncogene regulated): ISO PMID:18772397
- Akt2 (AKT serine/threonine kinase 2): IEA from KEGG; ISO PMID:19506583
- Wnt9a (Wnt family member 9A): ISO PMID:18772397

Genes annotated directly: IEA from KEGG (56):
Rala, Akt3, Pik3r5, Pik3r3, Pld1, Arhgef6, Vegfa, Tgfb1, Brca2, Pik3cb, Pik3ca, Ikbkb, Tgfbr1, Rad51, Pgf, Rac2, Ralb, Nfkb1, Cdc42, Map2k1, Rela, Cdk4, Jak1, Mapk8, Vegfb,
Mapk3, Bad, Rb1, Casp9, Ikbkg, E2f1, Pik3r1, Erbb2, Bcl2l1, Pik3cd, Vegfd, E2f3, Pik3r2, Mapk10, Stat1, Vegfc, Tgfb2, Ralgds, Rac1, Mapk9, Chuk, Mapk1, Smad2, Stat3, Tgfb3,
Ccnd1, Ralbp1, Braf, Raf1, Akt1, Cdk6
